Organism: Homo sapiens
Source: DisGeNET, curated associations
Class: Neoplastic Process

Associated genes (148):
- FLCN (folliculin): score 0.90; CTD, UNIPROT; 2 papers
- VHL (von Hippel-Lindau tumor suppressor): score 0.80; CGI, CTD, GENOMICS_ENGLAND, UNIPROT; 11 papers
- HNF1A (HNF1 homeobox A): score 0.72; CGI, CTD, GENOMICS_ENGLAND; 0 papers
- SETD2 (SET domain containing 2, histone lysine methyltransferase): score 0.70; CGI, CTD, UNIPROT; 6 papers
- PBRM1 (polybromo 1): score 0.70; CGI, CTD; 2 papers
- OGG1 (8-oxoguanine DNA glycosylase): score 0.64; CGI, CTD; 0 papers
- MTOR (mechanistic target of rapamycin kinase): score 0.60; CGI, CTD; 1 papers
- MET (MET proto-oncogene, receptor tyrosine kinase): score 0.60; CGI, CTD; 1 papers
- TSC1 (TSC complex subunit 1): score 0.60; CGI, CTD; 1 papers
- KDM5C (lysine demethylase 5C): score 0.60; CGI, CTD; 1 papers
- BAP1 (BRCA1 associated deubiquitinase 1): score 0.60; CGI, CTD; 4 papers
- HNF1B (HNF1 homeobox B): score 0.55; CTD, GENOMICS_ENGLAND; 1 papers
- ALK (ALK receptor tyrosine kinase): score 0.40; CTD; 1 papers
- EPAS1 (endothelial PAS domain protein 1): score 0.40; CTD; 1 papers
- ERBB2 (erb-b2 receptor tyrosine kinase 2): score 0.40; CTD; 1 papers
- GJB1 (gap junction protein beta 1): score 0.40; CTD; 1 papers
- GSTM1 (glutathione S-transferase mu 1): score 0.40; CTD; 2 papers
- GSTT1 (glutathione S-transferase theta 1): score 0.40; CTD; 2 papers
- IL6 (interleukin 6): score 0.40; CTD; 1 papers
- KDR (kinase insert domain receptor): score 0.40; UNIPROT; 0 papers
- MITF (melanocyte inducing transcription factor): score 0.40; CTD; 1 papers
- PIK3CA (phosphatidylinositol-4,5-bisphosphate 3-kinase catalytic subunit alpha): score 0.40; CTD; 1 papers
- PTEN (phosphatase and tensin homolog): score 0.40; CTD; 1 papers
- PTGS2 (prostaglandin-endoperoxide synthase 2): score 0.40; CTD; 1 papers
- TFE3 (transcription factor binding to IGHM enhancer 3): score 0.40; CTD; 0 papers
- TP53 (tumor protein p53): score 0.40; CTD; 4 papers
- TSC2 (TSC complex subunit 2): score 0.40; CGI; 0 papers
- ADIPOQ (adiponectin, C1Q and collagen domain containing): score 0.40; CTD; 1 papers
- TGM2 (transglutaminase 2): score 0.39; CTD; 1 papers
- GSTP1 (glutathione S-transferase pi 1): score 0.38; CTD; 1 papers
- PRCC (proline rich mitotic checkpoint control factor): score 0.38; CTD; 0 papers
- ELOC (elongin C): score 0.38; CTD; 1 papers
- TNFSF10 (TNF superfamily member 10): score 0.38; CTD; 1 papers
- FLT1 (fms related receptor tyrosine kinase 1): score 0.37; CTD; 1 papers
- MAPK8 (mitogen-activated protein kinase 8): score 0.37; UNIPROT; 0 papers
- SLC2A1 (solute carrier family 2 member 1): score 0.37; CTD; 1 papers
- DAPK1 (death associated protein kinase 1): score 0.36; CTD; 1 papers
- KDM6A (lysine demethylase 6A): score 0.36; CGI; 0 papers
- IL13 (interleukin 13): score 0.35; CTD; 1 papers
- KRT7 (keratin 7): score 0.35; CTD; 2 papers
- ARID1A (AT-rich interaction domain 1A): score 0.35; CGI; 0 papers
- BIRC7 (baculoviral IAP repeat containing 7): score 0.35; CTD; 2 papers
- APAF1 (apoptotic peptidase activating factor 1): score 0.34; CTD; 1 papers
- APRT (adenine phosphoribosyltransferase): score 0.33; CTD; 1 papers
- ATM (ATM serine/threonine kinase): score 0.33; UNIPROT; 0 papers
- L1CAM (L1 cell adhesion molecule): score 0.33; CTD; 1 papers
- POMC (proopiomelanocortin): score 0.33; CTD; 1 papers
- PVALB (parvalbumin): score 0.33; CTD; 1 papers
- SFRP2 (secreted frizzled related protein 2): score 0.33; CTD; 1 papers
- ALDH1A1 (aldehyde dehydrogenase 1 family member A1): score 0.32; CTD; 1 papers
- ALOX5 (arachidonate 5-lipoxygenase): score 0.32; CTD; 1 papers
- ANXA4 (annexin A4): score 0.32; CTD; 1 papers
- BIRC5 (baculoviral IAP repeat containing 5): score 0.32; CTD; 1 papers
- FLT4 (fms related receptor tyrosine kinase 4): score 0.32; UNIPROT; 0 papers
- HSPB1 (heat shock protein family B (small) member 1): score 0.32; CTD; 1 papers
- IL4R (interleukin 4 receptor): score 0.32; CTD; 2 papers
- KRT8 (keratin 8): score 0.32; CTD; 1 papers
- PAK1 (p21 (RAC1) activated kinase 1): score 0.32; CTD; 1 papers
- RELA (RELA proto-oncogene, NF-kB subunit): score 0.32; CTD; 1 papers
- SOD2 (superoxide dismutase 2): score 0.32; CTD; 1 papers
- TEK (TEK receptor tyrosine kinase): score 0.32; UNIPROT; 0 papers
- KEAP1 (kelch like ECH associated protein 1): score 0.32; CTD; 1 papers
- RNF139 (ring finger protein 139): score 0.32; CTD; 0 papers
- TMEM127 (transmembrane protein 127): score 0.32; ORPHANET; 1 papers
- CASP2 (caspase 2): score 0.31; CTD; 1 papers
- SCARB1 (scavenger receptor class B member 1): score 0.31; CTD; 1 papers
- CRABP1 (cellular retinoic acid binding protein 1): score 0.31; CTD; 1 papers
- HSPD1 (heat shock protein family D (Hsp60) member 1): score 0.31; CTD; 1 papers
- IFNA2 (interferon alpha 2): score 0.31; CTD; 1 papers
- MUC4 (mucin 4, cell surface associated): score 0.31; CTD; 1 papers
- NF2 (NF2, moesin-ezrin-radixin like (MERLIN) tumor suppressor): score 0.31; CTD; 1 papers
- PEBP1 (phosphatidylethanolamine binding protein 1): score 0.31; CTD; 1 papers
- PGK1 (phosphoglycerate kinase 1): score 0.31; CTD; 1 papers
- UNC5C (unc-5 netrin receptor C): score 0.31; CTD; 1 papers
- NDRG1 (N-myc downstream regulated 1): score 0.31; CTD; 1 papers
- BTG3 (BTG anti-proliferation factor 3): score 0.31; CTD; 1 papers
- PRAME (PRAME nuclear receptor transcriptional regulator): score 0.31; CTD; 1 papers
- SLC49A4 (solute carrier family 49 member 4): score 0.31; CTD; 0 papers
- DCLK3 (doublecortin like kinase 3): score 0.31; UNIPROT; 0 papers
- ACHE (acetylcholinesterase (Yt blood group)): score 0.30; CTD; 1 papers
- ACY1 (aminoacylase 1): score 0.30; CTD; 1 papers
- ALAD (aminolevulinate dehydratase): score 0.30; CTD; 1 papers
- ALOX12B (arachidonate 12-lipoxygenase, 12R type): score 0.30; CTD; 1 papers
- BCHE (butyrylcholinesterase): score 0.30; CTD; 1 papers
- BMPR1A (bone morphogenetic protein receptor type 1A): score 0.30; UNIPROT; 0 papers
- CAPG (capping actin protein, gelsolin like): score 0.30; CTD; 1 papers
- CNN2 (calponin 2): score 0.30; CTD; 1 papers
- CRYAB (crystallin alpha B): score 0.30; CTD; 1 papers
- CTSB (cathepsin B): score 0.30; CTD; 1 papers
- CTSD (cathepsin D): score 0.30; CTD; 1 papers
- EEF2 (eukaryotic translation elongation factor 2): score 0.30; CTD; 1 papers
- ERN1 (endoplasmic reticulum to nucleus signaling 1): score 0.30; UNIPROT; 0 papers
- GRB7 (growth factor receptor bound protein 7): score 0.30; CTD; 1 papers
- HARS1 (histidyl-tRNA synthetase 1): score 0.30; CTD; 1 papers
- HSPA9 (heat shock protein family A (Hsp70) member 9): score 0.30; CTD; 1 papers
- IL6R (interleukin 6 receptor): score 0.30; CTD; 1 papers
- KCNMA1 (potassium calcium-activated channel subfamily M alpha 1): score 0.30; CTD; 1 papers
- KRT32 (keratin 32): score 0.30; CTD; 1 papers
- LDHB (lactate dehydrogenase B): score 0.30; CTD; 1 papers
- M6PR (mannose-6-phosphate receptor, cation dependent): score 0.30; CTD; 1 papers
- ROR1 (ROR family WNT receptor 1): score 0.30; UNIPROT; 0 papers
- PDHB (pyruvate dehydrogenase E1 subunit beta): score 0.30; CTD; 1 papers
- RYR1 (ryanodine receptor 1): score 0.30; CTD; 1 papers
- SLC5A3 (solute carrier family 5 member 3): score 0.30; CTD; 1 papers
- BRD3 (bromodomain containing 3): score 0.30; UNIPROT; 0 papers
- MLLT10 (MLLT10 histone lysine methyltransferase DOT1L cofactor): score 0.30; CTD; 1 papers
- TAGLN2 (transgelin 2): score 0.30; CTD; 1 papers
- CRADD (CARD and death domain containing adaptor protein): score 0.30; CTD; 1 papers
- FPGT (fucose-1-phosphate guanylyltransferase): score 0.30; CTD; 1 papers
- INPP4B (inositol polyphosphate-4-phosphatase type II B): score 0.30; CTD; 1 papers
- RPL14 (ribosomal protein L14): score 0.30; CTD; 1 papers
- ZNF536 (zinc finger protein 536): score 0.30; CTD; 1 papers
- CUL7 (cullin 7): score 0.30; CTD; 1 papers
- CPQ (carboxypeptidase Q): score 0.30; CTD; 1 papers
- MERTK (MER proto-oncogene, tyrosine kinase): score 0.30; UNIPROT; 0 papers
- AKAP13 (A-kinase anchoring protein 13): score 0.30; CTD; 1 papers
- CILK1 (ciliogenesis associated kinase 1): score 0.30; UNIPROT; 0 papers
- PDXDC1 (pyridoxal dependent decarboxylase domain containing 1): score 0.30; CTD; 1 papers
- SYNE2 (spectrin repeat containing nuclear envelope protein 2): score 0.30; CTD; 1 papers
- YIPF3 (Yip1 domain family member 3): score 0.30; CTD; 1 papers
- PNKD (PNKD metallo-beta-lactamase domain containing): score 0.30; CTD; 1 papers
- SHANK1 (SH3 and multiple ankyrin repeat domains 1): score 0.30; CTD; 1 papers
- LRP1B (LDL receptor related protein 1B): score 0.30; CTD; 1 papers
- MYO3A (myosin IIIA): score 0.30; UNIPROT; 0 papers
- TET2 (tet methylcytosine dioxygenase 2): score 0.30; CTD; 1 papers
- PIDD1 (p53-induced death domain protein 1): score 0.30; CTD; 1 papers
- AP5M1 (adaptor related protein complex 5 subunit mu 1): score 0.30; CTD; 1 papers
- RIOK2 (RIO kinase 2): score 0.30; UNIPROT; 0 papers
- FMN2 (formin 2): score 0.30; CTD; 1 papers
- SPTBN4 (spectrin beta, non-erythrocytic 4): score 0.30; CTD; 1 papers
- CDK15 (cyclin dependent kinase 15): score 0.30; UNIPROT; 0 papers
- WNK3 (WNK lysine deficient protein kinase 3): score 0.30; UNIPROT; 0 papers
- AHNAK (AHNAK nucleoprotein): score 0.30; CTD; 1 papers
- LMAN2L (lectin, mannose binding 2 like): score 0.30; CTD; 1 papers
- CARD11 (caspase recruitment domain family member 11): score 0.30; CTD; 1 papers
- NAV3 (neuron navigator 3): score 0.30; CTD; 1 papers
- ZNF765 (zinc finger protein 765): score 0.30; CTD; 1 papers
- NLRP12 (NLR family pyrin domain containing 12): score 0.30; CTD; 1 papers
- ZNF804A (zinc finger protein 804A): score 0.30; CTD; 1 papers
- CSMD3 (CUB and Sushi multiple domains 3): score 0.30; CTD; 2 papers
- LRRK2 (leucine rich repeat kinase 2): score 0.30; CTD; 1 papers
- ASB15 (ankyrin repeat and SOCS box containing 15): score 0.30; CTD; 1 papers
- DNHD1 (dynein heavy chain domain 1): score 0.30; CTD; 1 papers
- FAAH2 (fatty acid amide hydrolase 2): score 0.30; CTD; 1 papers
- OR4C13 (olfactory receptor family 4 subfamily C member 13): score 0.30; CTD; 1 papers
- VMO1 (vitelline membrane outer layer 1 homolog): score 0.30; CTD; 1 papers
- MSGN1 (mesogenin 1): score 0.30; CTD; 1 papers
- FAM111B (FAM111 trypsin like peptidase B): score 0.30; CTD; 1 papers

Disease: Conventional (Clear Cell) Renal Cell Carcinoma
UMLS: C0279702
